Organism: Mus musculus
Source: CellMarker 2.0
Tissue: Bone
Condition: normal

Marker genes (5):
- Cd163 (CD163 antigen): experiment (PMID 31520798)
- Mrc1 (mannose receptor, C type 1): reported as CD206; experiment (PMID 31520798)
- Arg1 (arginase, liver): experiment (PMID 31520798)
- [IL]-1RII: experiment (PMID 31520798)
- Chil3 (chitinase-like 3): reported as Ym1; experiment (PMID 31520798)

Cell type: M2 macrophage, Bone
Cell Ontology: CL:0000890
Papers: Macrophage M1/M2 polarization and rheumatoid arthritis: A systematic review. Autoimmunity reviews 2019 (PMID 31520798)
